Organism: Homo sapiens
Source: DisGeNET, all sources
Class: Finding

Score 0.1 to 0.3 (18):
CHN1, COL3A1, MPZ, NDP, GPR143, OCRL, PIK3R1, PTCH1, PTEN, ELP1, PHOX2B, MAFB, LPAR6, COL25A1, KRT71, KRT74, KRT25, LIPH

Disease: Pupillary abnormality
UMLS: C0154936
